# PMC3546428-1471-2164-13-619-S2.xlsx-EGFR-symbol EGFR

Organism: Homo sapiens
Source: Enrichr library Rummagene kinases
Set type: gene sets mined from supplementary tables of open-access papers
Resource: https://rummagene.com/

Genes (23):
- BOP1 (BOP1 ribosomal biogenesis factor)
- BYSL (bystin like)
- CCNE1 (cyclin E1)
- CDCA7 (cell division cycle associated 7)
- CMC2 (C-X9-C motif containing 2)
- ECE2 (endothelin converting enzyme 2)
- FBXL6 (F-box and leucine rich repeat protein 6)
- KLHL7 (kelch like family member 7)
- LRP8 (LDL receptor related protein 8)
- MRPS17 (mitochondrial ribosomal protein S17)
- MTHFD1L (methylenetetrahydrofolate dehydrogenase (NADP+ dependent) 1 like)
- NCS1 (neuronal calcium sensor 1)
- NDUFAF4 (NADH:ubiquinone oxidoreductase complex assembly factor 4)
- NLN (neurolysin)
- PTDSS1 (phosphatidylserine synthase 1)
- PUF60 (poly(U) binding splicing factor 60)
- SLC25A19 (solute carrier family 25 member 19)
- SLC52A1 (solute carrier family 52 member 1)
- SLC52A2 (solute carrier family 52 member 2)
- SNRPD1 (small nuclear ribonucleoprotein D1 polypeptide)
- TIMM8A (translocase of inner mitochondrial membrane 8A)
- WDR12 (WD repeat domain 12)
- WDR4 (WDR4 tRNA N7-guanosine methyltransferase non-catalytic subunit)

Study: PMC3546428
